GO term: lymphocyte mediated immunity
Species: Rattus norvegicus
Database: Gene Ontology annotations
Description: Any process involved in the carrying out of an immune response by a lymphocyte.
Identifier: GO:0002449
Parent terms: is a leukocyte mediated immunity
Child terms with annotated genes: natural killer cell mediated immunity (46); T cell mediated immunity (39); B cell mediated immunity (95)
Aspect: biological process
Evidence codes: IEA electronic annotation

Genes annotated directly (2):
- Lyst (lysosomal trafficking regulator): involved in, IEA
- AABR07028902.1: involved in, IEA

Further genes annotated to more specific terms (165):
Pvr Cfh Ighl4 Xrcc4 Cd8a Swap70 Zp3 Csf2rb Bcl3 Fcer1g Cfb H60al Cd46l1 Plekhm2 Msh2 Stxbp2 Klri1 Cebpg ENSRNOG00000070986 Grb2 Klre1 RT1-M3-1 Ctsh Msh6 Nectin2
Inpp5d Kdm5d Mill1 LOC120093164 C4b Vamp8 Slfn2 Cr1l Ebag9 Tnfsf13 Prkcd C2 Igg-2a C1s Fcmr Hspd1 Prf1 Nbn Kif5b Ptpn6 ENSRNOG00000066926 LOC134481532 Ephb6 Snap23 Rab27a
Exo1 Fcer1a Rnf168 Klrh1 Irf7 Cd40lg Fcgr2a Nkg7 Il9 Batf C4bpa AABR07065781.1 Btk Fcrlb C3 Pik3r1 Pcyt1a C1qa Raet1ll1 Cr2 Mlh1 Il2rb Kir3dl1 Gfus Emp2
Vav1 ENSRNOG00000065406 ENSRNOG00000063341 ENSRNOG00000070415 Kctd9 Exosc6 C4a Unc13d Coro1a Pirb Ung Hprt1 ENSRNOG00000066949 Tlr4 Sanbr Klrk1 Ercc1 Zp2 Tyrobp Trex1 Cd19 Cd226 AABR07065813.1 Ccr6 Card9
Nfkbiz C5 Rnf8 ENSRNOG00000069940 Exosc3 Prdx1 Foxp3 Gata3 Fcgr3a Cd81 Fcgr1a Pik3cb Klrd1 Igll1 Myd88 Aire Treml4 ENSRNOG00000065040 Vamp7 Klrc1 Fas Il4r Bcl10 Myo1g C1r
LOC102553861 Traf3ip2 Igh-6 Arl8b Ctsc Gzmb ENSRNOG00000062820 Rnf19b Fcer2 Il18 Klrc2 RT1-CE16 Zp3r Hcst AABR07065789.1 LOC103692741 Cd70 Aicda Rftn1 RT1-DMa Icam1 Cd46 Raet1l Iglc1 Il13ra2
Fcgr2b Il9r Klri2 Stx11 AABR07065812.2 C1qb Crp C1qc Cd2 Cd74 Cd40 Jag1 Lig4 ENSRNOG00000067766 ENSRNOG00000067643
